Gene set: BAG3
Species: Homo sapiens
Database: Harmonizome dataset Pathway Commons Protein-Protein Interactions
Description: BCL2-associated athanogene 3. BAG proteins compete with Hip for binding to the Hsc70/Hsp70 ATPase domain and promote substrate release. All the BAG proteins have an approximately 45-amino acid BAG domain near the C terminus but differ markedly in their N-terminal regions. The protein encoded by this gene contains a WW domain in the N-terminal region and a BAG domain in the C-terminal region. The BAG domains of BAG1, BAG2, and BAG3 interact specifically with the Hsc70 ATPase domain in vitro and in mammalian cells. All 3 proteins bind with high affinity to the ATPase domain of Hsc70 and inhibit its chaperone activity in a Hip-repressible manner. [provided by RefSeq, Jul 2008] (NCBI Entrez Gene Database, 9531)
Link: http://www.ncbi.nlm.nih.gov/gene/9531
Set type: interacting protein
Association: protein-protein associations from low-throughput or high-throughput protein-protein interaction data
Measurement: association by data aggregation

Genes (483):
RAB5A MPL C1QTNF7 SEM1 CAPN1 CAPZB MPP7 PCDHGB2 LSM5 RANBP2 UBE2K PAIP2 PDLIM3 PALS1 CDC37 MAPRE1 NASP EXOSC1 PSME2 BCLAF1 PGM2 SORBS3 CNST STT3A WBP2
STIP1 YWHAZ LRRK2 UBXN6 MUM1 UBE2G2 PDCD6IP HSPB8 ZC3H12A CMBL FLYWCH2 RPS2 MDP1 NUCLEOLIN TIMP2 GSTM4 COPZ1 UBE2L3 TTC32 DRC8 YWHAQ HSPA4L SAE1 S100G PSMB5
UBA1 HSPB1 MTOR MVP LIN7A S100A1 SENP1 GPI UIMC1 KRT79 TMSB10 TPRKB BID FLCN EIF4EBP2 PLCG1 DUSP23 NFKBIB RAB2B AK2 OR8H2 UCHL3 FKBP1A DNAJA1 BAG4
TMIGD2 MRPS10 DYNLL2 METTL21A HSPBP1 BEAN1 HSPA8 HNRNPK SPRY1 ENTREP1 RHOT1 PSMC5 LRBA TRIM69 NUDC TIMM9 HSPA1B GSKIP NIN PSAT1 TCAF1 HAAO PSMD9 CAVIN1 GALE
AKR1C4 ATXN3 PPT2 TMEM174 VIM GAB1 TWF2 ACLY LSP1 CFAP298 PSME3 CDK1 BMF SKP1 COPE MED1 PABPC1 DNAJA2 ACAT2 BDKRB2 SCLT1 NAP1L1 DOK4 CNTN4 PBLD
LITAF SIRAL2 ARAF GORASP2 HSP90AA1 ATG3 SPAG16 PSMA3 STK16 MAP4 GSTA1 PSMD8 WDR1 PSMA5 TRIM32 PSMC2 PRKCD FOXK2 MCM7 GNAI3 MAGED1 ALDOC TPD52 POLR2H NUP93
ANXA10 KRT19 MYBPH YWHAH GNAO1 PPP3CB ISG15 GPC4 PSMA7 DYNC2LI1 SESTD1 GPR119 RTF2 AIP CA3 TMEM92 CD40 PSMD2 LPAR4 GDI2 LRATD1 NECTIN3 DNAJB1 URB2 PPA2
YWHAB PSMC1 WIPF1 DBNL ZCCHC14 ATG4B AIMP2 ZNF655 BAK1 LYZL4 PSMG1 NDP MAT2B SF3B4 AGPAT1 CAPZA1 OR8D4 PSMD5 OR10G3 YKT6 PJA1 SSBP2 P4HB ECE2 PEBP1
UBA2 CFAP299 RAB1A PEF1 CDK5RAP1 GALK1 AMOT PIGV OR5T1 UBE2N UBC TAGLN AKR7A3 SLC25A5 IKBKG XPNPEP3 CRKL SOD1 HSPA2 INIP TFAP2A TOM1L2 DAZAP2 DCD OR2T35
PAFAH1B2 SMAD3 ANXA11 PPP5C PDGFC YWHAG ADI1 UBE2C SUGT1 ZBTB3 TPT1 S100A14 FOXK1 DYNLT1 YAP1 RAB7A HSPH1 AIF1L ANXA5 PHLDB1 DDI2 RTRAF PSMB3 SOAT2 SLC35E3
ETFA DNAJB3P NME2 DYNLL1 GSTA3 GSTA4 LIN7C IGF2BP1 PRRG2 RPS12 BAG1 PRKAG3 NR2C2AP TIMM10 ZNF426 HSPB6 RAB1B AMOTL1 CCT7 MCL1 DNAJB4 API5 GSTO1 ANXA1 ATG7
CTBP1 TMEM252 TNK2 CLCN5 DIMT1 PARP1 CAMK1D CLK1 RAPSN HNRNPUL1 MACROD1 SLC7A1 GSTM3 NT5C3A GLRX2 CPNE1 FMR1 S100B GH1 TRIAP1 GMDS COPS4 POT1 CCDC88C KPNA3
NDUFA10 PCP2 USF1 EVL GPKOW SSH2 SH3YL1 EZR FAM168A ARPC2 CRIP2 ZNF428 GFUS TOMM70 TRAF6 BAX NAP1L5 HDAC6 GGA1 RPSA TERF2 PSMA6 GABRB1 CTSA TUBA1A
SPIN1 HSPA6 ELMO1 IRAK1 DOHH SQSTM1 ABAT VDAC1 ASL LAMTOR1 WNK1 NEDD4L IQCB1 GSTZ1 ZMPSTE24 PSMB1 DNAJB12 DCTN1 DPP10 UBE2Z COA8 MCM6 IQSEC1 TRAPPC2L SYNPO2
CCDC47 STMN1 BCL2L11 RASL11B ST6GALNAC4 ANKS1A CMTM1 RAB4A UGDH ALDH3B1 RUVBL2 MAPK7 MIA PSMB4 UROD BCL2 FASTKD5 PPP2CA NANP S100A8 PSMC3 FAM107B GFRA1 PLEC SORBS2
DNAJC9 TINF2 TERF1 LAPTM5 ECI2 KPNA4 HSF2 CPNE2 HNRNPU NUBP2 YTHDF1 WIPI2 ECHDC1 YTHDC2 AAMDC MCM5 NANS ST13 PSMD3 HSF1 PGM3 PPIL3 ANKRD39 ACD DVL2
DPH2 DLG1 NQO1 WDFY3 HSP90AB1 ALG1 NF2 IRAK2 BAG2 HAGH PSME1 UBE2I PSMA2 ZSCAN20 HBG1 DLG3 EIF4A2 MPDZ MAPK11 PTPN2 STARD7 YWHAE G6PD CNOT7 UNC5CL
NETO1 GRB2 CRK DNAJB6 PLA2G6 PSAP STUB1 TMEM270 CSRP1 SCIN ZC3H12C SRP19 FLNC LRRK1 PSMD12 LONP2 CSTB SEC13 AIFM1 COQ8A PGK1 PRKDC CDK17 DPCD PYCR1
PRPS2 HSPA4 PDCD6 CDCA3 DHX8 XPNPEP1 HSPA1L SNRNP200 SEC24C SDC1 SNN UBAP2L MLF1 S100P MLF2 ZNF3 ANXA2 CRYAB SOX2 OVOL2 CUL4B TMEM207 OLA1 CKAP5 DBR1
FUZ HYOU1 PDLIM7 COASY AMT TARDBP FOSB IL36B
